# PMC6978517-41467 2019 14262 MOESM4 ESM.xls-Up-regulated genes-Unnamed 11

Organism: Homo sapiens
Source: Enrichr library Rummagene signatures
Set type: gene sets mined from supplementary tables of open-access papers
Resource: https://rummagene.com/

Labelled up (285):
PAN2, DNPH1, AMT, AASDH, FAM169A, ATP2A1, ADAM11, ZNF585A, SPSB3, WHRN, RPS3A, RRAS, PGM3, EP400, ZC3H11A, MTERF2, EPOR, ADAT2, TAF7, LSM11, PHYKPL, RPL36, GUCA1B, CLDND1, EFEMP2,
SLC39A10, RSPH3, BTG3, LRP8, TRMT11, DRAM1, PACS2, CHTF18, RCCD1, PHF7, TMEM91, PDE8A, LIG3, HMGCS1, NT5M, SLC4A3, HEXB, H6PD, NDEL1, ACSS2, SMTN, RBL2, LRRC14, NKTR, MOSPD2,
SQLE, POLR3G, DELE1, RPS15, FLYWCH1, STAT5B, ULK2, DHPS, SLC30A7, DUSP3, INPP5E, ARTN, RPS27, JUN, ECHDC2, LRRC75B, CPNE7, CBFA2T2, FAM193B, WDR27, COCH, ANKRD29, ID3, IL20RA, XPOT,
PHKA2, RESF1, ENTPD4, HMGXB3, BTBD19, ALKBH6, RNF215, MAFF, PSME3IP1, PTAR1, LONRF1, KLHL15, SCRN2, CENPC, RND3, CLIC4, HACL1, FAHD2A, GGA1, FST, EIF3D, HLTF, SUSD3, SMAD9, AHCYL1,
RACK1, ELK4, SOCS4, KANK3, DIP2A, NTN5, MSMO1, IL27RA, RPS8, STXBP1, DNAH1, MACROD1, AMN1, PNN, KHNYN, GABPB2, FUBP1, CSNK1E, DDHD2, DRAM2, CHRNB1, UNKL, B4GALT6, AFDN, NRBP2,
OSGIN2, MORN4, GADD45B, HAGHL, AP3M2, ARRDC4, RMP64, FAM50A, GPBP1L1, RPS6, FIP1L1, ZNF76, TMEM8B, TPCN1, TRPC1, PRX, ZP3, F3, KLHL36, ZNF354B, ZNF354A, ZNF558, KLC4, PANK4, ERRFI1,
RPL26L1, PTP4A1, OVGP1, OCRL, TRIM41, SEC23A, LRRC8E, CNOT6L, DNHD1, PTOV1, FAM229A, RHOT2, ATXN7L2, ATF3, RILPL1, IL4R, SREBF2, CALCOCO1, RDH11, ZNF341, BTAF1, SACS, MLLT6, NIPA1, FGFR1OP2,
RBSN, MYOM1, FAHD2B, ZC3H11B, HSD17B8, SCML2, LARP1B, PCED1A, IL13RA1, ABHD10, CSF1, SALL4, PIAS3, PCID2, POLR3GL, TTLL3, IGIP, DOCK6, SIKE1, ALCAM, RPL24, FBXL2, PTPDC1, PNISR, FRA10AC1,
TMEM200B, NANP, KLF11, GTPBP1, PLCG1, POU6F1, ATG16L2, POMGNT1, TMEM44, ZIC2, MUS81, RPL35A, TMEM192, RPL32, SPRY2, EDEM1, SRRM2, TGIF1, PTPN21, WRAP73, CBX7, MTMR3, PDIA5, ANKRD9, PFKFB2,
PPP1R15A, ERO1B, AKAP8L, FTCD, MIA3, GPR180, ST3GAL3, P4HTM, MDM4, SUGP2, CNTNAP1, TRAF3, CRELD1, PDE4DIP, BIVM, IRF2BP2, UAP1, RPL5, GDI1, CEBPG, RPL37, PRDM15, BMP2K, ANKRA2, ZNF557,
DNM1, ARHGEF28, USP45, N4BP3, POLG, OBSCN, CRTC1, FNIP1, ZNF585B, RPS29, ASIC3, CLCC1, SKIC3, ALDH5A1, PIGL, GFOD1, TGFB2, GPATCH2L, KRT81, MIGA1, RPL26, TPTEP2-CSNK1E, TRAF5, TSPYL2, CCDC78,
EML2, ASB1, DDIT3, MINAR1, NR4A1, CHCHD6, CCDC9, SRSF5, NOP53, SENP5

Study: PMC6978517
